Organism: Homo sapiens
Source: ChEA3 tissue library, innate immunity
Content: genes co-expressed with the factor in samples of this tissue

Co-expressed genes (300):
CCN5, TRMT9B, FAM227A, ZBTB8A, OPHN1, KCNJ6, CACNA1A, ZNF793, TTC19, WDR31, RP11-111M22.2, MCF2L2, RIMS2, ZBTB8B, SYNPO2L, RILPL1, KCNH5, DNAL1, SPINK9, RNFT2, ZNF891, SPIRE2, CHST6, GRM2, TLCD2,
BMPR1B, DNAH2, SRRM4, MANSC1, PTPN14, SYT14, PGM5P2, NOS1, ZNF397, DDX25, ZC3H8, PLA2R1, ZNF527, ZNF829, ZNF471, NRN1, ZNF665, GTF2IRD2, NAV3, AC008914.1, ZNF568, GABBR2, PDE10A, SAG, ZNF667,
EFNA5, RIC8B, RPGRIP1L, ATAD3C, CPT1C, EFHC1, ACVR2B, RPS6KA5, ATP10B, CACNG2, RP5-994D16.11, PLEKHH2, LLNLF-187D8.1, CNKSR3, NEK5, NPFFR1, DNASE1, AARD, INTU, IFT22, SLC35A3, FGF13, AC156455.2, HLA-V, ZNF347,
YIPF4, PROX1, CHST12, MMS22L, PCDHB1, RAPGEF4, KSR2, CLDN4, SRGAP1, ASB3, ZNF462, MYCBPAP, FBXL18, TMTC3, EML6, HOXB13, FAM107A, KLK11, CA5A, CYP3A5, PLEKHA6, ZNF442, CRPPA, AC073065.3, PPIAL4G,
GCNT3, GEMIN6, ONECUT3, FAM221A, GPLD1, METTL21A, PKD1L2, SCRG1, CFAP54, RP11-307A17.2, ZNF280B, CCNB3P1, CCDC90B, PLPP2, MBD5, CDKL5, INPP5F, RUFY2, PGBD4, TYRO3, RP11-578F21.4, VWDE, TTLL5, MYO15A, DEPDC4,
HNRNPA1P54, GJD2, OSBPL6, CFAP74, PAAF1, ZSCAN30, RPS6KA6, ZNF426, CFAP92, ABCC9, SCN2B, CFAP221, MAB21L3, METTL2A, RNF152, ANXA8L1, SLC29A4, ZNF483, LIX1, AGBL4, CCDC180, TBC1D8B, CMB9-22P13.1, TCF23, ETFBKMT,
IGSF9, SPP2, DPPA4, SLC4A5, MECOM, GUSBP3, ADARB2, ZBTB25, TTPAL, MS4A2, RP11-229P13.2, PRKAR2A, SCAI, WFDC1, ADAMTSL3, TRIM73, ZNF835, RBMS3, GPALPP1, MROH7, GHR, KPNA5, C15orf40, OR9Q1, MYLK3,
TACC2, DISP2, SVOP, MC2R, RP11-814E24.1, REXO1L1P, ANKS1B, C3orf70, PRSS27, CTC-543D15.1, GSDMB, LIPH, IRAK1BP1, FUT2, GSTO2, MINAR2, ELAPOR1, GABPB2, CFAP97D1, NEUROD1, CEP41, PATJ, ARHGEF12, ADRA1A, GJC1,
EXPH5, RP11-93O17.2, PDE4C, ODF2L, PCDHA4, TMEM68, PRRT2, DCD, TOGARAM2, RP11-153I24.5, PLEKHH3, PIPSL, CYP4F8, POU2AF1, CDC27P1, TCF21, NCAM1, COL8A1, SLC9A4, TMEM67, MGAT4C, RNF215, MARVELD3, ZNF26, TMPRSS4,
CMBL, CPEB1, EFCAB11, PRDM5, POTEC, BTBD9, FUT1, FBXL2, ZNF540, SHROOM4, RASEF, GYG2P1, NAP1L6P, RIC3, ZNF320, MARVELD2, C2orf81, FAM153CP, SMAD2, TSPAN10, ORC4, CNOT7, FGF12, ZNF70, TMEM45A,
CSMD3, CATSPERG, FLRT2, FSIP2, TSHZ2, TRIM72, USP49, LCLAT1, MORN3, LRRC74BNL, AC000095.12, NMD3, DPP6, PDE11A, RAD54L2, ZDHHC15, CIBAR1P2, ZNF233, SLC35G5, SLC35E3, NAALADL2, CFAP107, GRM6, LETM1, KLK2,
CDIN1, YWHAQP5, PROM2, SIX3, GDPGP1, RP11-484L7.1, RP11-24B13.2, PLAG1, AC006509.7, C2CD3, SPATA17, PIWIL3, GOLGA6L22, WDR93, DNAI4, SEPTIN7P2, C8orf34, MRPS23, HAS2, DAND5, TFDP2, CDH19, SULT1B1, HEPACAM, DGKB

Transcription factor: PRDM16 (PR/SET domain 16)
